Organism: Homo sapiens
Source: DSigDB
Evidence: approved drug, PubChem bioassay activity

Targets (3):
- PTGS1 (prostaglandin-endoperoxide synthase 1)
- PTGS2 (prostaglandin-endoperoxide synthase 2)
- HPGD (15-hydroxyprostaglandin dehydrogenase): Potency 15.8489 uM

Compound: TOLMETIN SODIUM
